Pathway: Methylenetetrahydrofolate Reductase Deficiency (MTHFRD)
Species: Mus musculus
Database: PathWhiz, Enrichment Map gene sets
Identifier: PW000519
Note: members projected from human orthologs

Genes (11):
Mthfd1, Ftcd, Mtfmt, Fpgs, Mthfsl, Slc46a1, Mthfd1l, Mthfr, Mthfd2, Dhfr, Aldh1l1
